GO term: sensory perception of pain
Species: Canis lupus familiaris
Database: Gene Ontology annotations
Description: The series of events required for an organism to receive a painful stimulus, convert it to a molecular signal, and recognize and characterize the signal. A painful stimulus is any physical or chemical event that has the potential to cause tissue damage (actual or perceived) and activates the nociceptive system.
Identifier: GO:0019233
Parent terms: is a sensory perception
Child terms with annotated genes: detection of temperature stimulus involved in sensory perception of pain (7); detection of mechanical stimulus involved in sensory perception of pain (3); detection of chemical stimulus involved in sensory perception of pain (1)
Aspect: biological process
Evidence codes: IBA biological aspect of ancestor; IEA electronic annotation; ISS sequence or structural similarity

Genes annotated directly (2):
- CCL2 (C-C motif chemokine ligand 2): involved in, ISS
- KCNA2 (potassium voltage-gated channel subfamily A member 2): involved in, ISS

Genes annotated directly: involved in, IBA; IEA (4):
- SCN11A (sodium voltage-gated channel alpha subunit 11)
- OPRM1 (opioid receptor mu 1)
- SCN9A (sodium voltage-gated channel alpha subunit 9)
- PNOC (prepronociceptin)

Genes annotated directly: involved in, IBA (9):
- SCN5A (sodium voltage-gated channel alpha subunit 5)
- SCN2A (sodium voltage-gated channel alpha subunit 2)
- SCN10A (sodium voltage-gated channel alpha subunit 10)
- PDYN (prodynorphin)
- PENK (proenkephalin)
- SCN1A (sodium voltage-gated channel alpha subunit 1)
- ARRB2 (arrestin beta 2)
- SCN4A (sodium voltage-gated channel alpha subunit 4)
- SCN3A (sodium voltage-gated channel alpha subunit 3)

Genes annotated directly: involved in, IEA (8):
- GRM1 (glutamate metabotropic receptor 1)
- NIPSNAP1 (nipsnap homolog 1)
- NLGN2 (neuroligin 2)
- OPRK1 (opioid receptor kappa 1)
- PRDM12 (PR/SET domain 12)
- PTGES (prostaglandin E synthase)
- SLC45A4 (solute carrier family 45 member 4)
- TRPA1 (transient receptor potential cation channel subfamily A member 1)

Further genes annotated to more specific terms (5):
- EPHB1 (EPH receptor B1)
- KCNA1 (potassium voltage-gated channel subfamily A member 1)
- MMP24 (matrix metallopeptidase 24)
- SCRN3 (secernin 3)
- TRPV1 (transient receptor potential cation channel subfamily V member 1)
